cellular response to reactive oxygen species
Candida tropicalis MYA-3404, Gene Ontology annotations

Any process that results in a change in state or activity of a cell (in terms of movement, secretion, enzyme production, gene expression, etc.) as a result of a reactive oxygen species stimulus. Reactive oxygen species include singlet oxygen, superoxide, and oxygen free radicals.

Identifier: GO:0034614
Synonyms: cellular response to active oxygen species; cellular response to AOS; cellular response to reactive oxidative species; cellular response to reactive oxygen intermediate; cellular response to ROI; cellular response to ROS
Parent terms: is a response to reactive oxygen species; is a cellular response to oxidative stress; is a cellular response to oxygen-containing compound
Child terms with annotated genes: cellular response to hydrogen peroxide (4); cellular response to oxygen radical (2)
Aspect: biological process
Evidence codes: IEA electronic annotation

Genes annotated directly: acts upstream of or within, IEA (9):
- HAT1 (histone acetyltransferase catalytic subunit)
- MKC1 (mitogen-activated serine/threonine-protein kinase)
- CAP1 (DNA-binding transcription factor)
- RTG3 (Rtg3p)
- HAT2 (Hat2p)
- ARF1 (Arf1p)
- CHK1 (Chk1p)
- RTG1 (Rtg1p)
- CTRG_02435 (cytochrome c peroxidase, mitochondrial precursor)

Further genes annotated to more specific terms (6):
CTRG_02226, CTRG_01132, TRR1, CAT1, YBP1, OLE1
